Set: Chromosome 1q deletion
Species: Homo sapiens
Database: Enrichr library Rare Diseases AutoRIF ARCHS4 Predictions
Set type: genes associated with a disease
Resource: https://amp.pharm.mssm.edu/geneshot/

Genes (200):
LDB1, CIC, PRPF8, CLUH, RAD23B, ZMIZ2, LENG8, USP24, USP7, NPLOC4, SMG7, INTS1, AHCTF1, ARFGEF2, MOGS, MEF2D, PLCG1, CHD3, PTPN23, SEC16A, PATL1, HCFC1, ADAR, CHERP, SETD1B,
ZDHHC5, GBF1, DIP2B, HUWE1, SFPQ, USP19, ACIN1, DVL3, SYMPK, DENND4B, PPP6R1, TET3, CNOT3, ILF3, FBXL19, SRRM2, DCAF8, LARP1, CNOT1, SP1, PIP5K1A, ANAPC2, NR2C2, DIDO1, DHX37,
WDR26, MAZ, TATDN2, CABIN1, DOT1L, TRIP12, FAM168B, CARM1, ARHGEF11, UBR4, AKT1, TMEM131, PHRF1, HTT, MED13L, U2AF2, LMNB1, DHX38, BRD2, KDM5C, INPPL1, EIF4G1, CMTR1, PKD1P1, WDTC1,
INCENP, UPF1, HNRNPL, KMT2B, SUPT6H, HECTD4, KHSRP, CLASRP, MCM3AP, NOP9, CPSF7, ARHGEF2, SF1, CHD4, ASXL1, HNRNPUL1, NCOR2, SEPTIN9, DCAF15, CREBBP, TAOK2, SCAF1, MYO9B, RPTOR, UBTF,
DNM2, DDX42, POLR2A, ATXN2L, RAPGEF1, CDK12, SNRNP200, POM121, NUP153, RAI1, PCNX3, SMG1, CCAR2, CERS2, MARK2, FBRS, TRRAP, PACS1, KDM2A, NSD2, EP400, PRRC2B, RAB35, SETD1A, ZNF592,
SREBF2, SBF1, MYO18A, GCN1, GTF3C1, PRRC2A, MTOR, KLF13, ARHGAP35, ATXN7L3, TMEM63B, REXO1, DDX17, NUMA1, STRN, DYNC1H1, MAPKAPK2, ZSWIM8, SMG5, KDM3B, GTF2I, PRR12, MED13, BAG6, TCF20,
SPEN, NEURL4, WNK1, ILRUN, UGGT1, YLPM1, ANKRD52, OGFR, MGRN1, AFF4, APH1A, SRCAP, RNF169, VAV2, UBP1, GAK, FAM53B, WDR81, ZNF865, FAM120A, HIRA, REPIN1, CTDSP2, XAB2, BAZ2A,
AMBRA1, POGZ, ZFP91, PANK3, TRAPPC10, SMARCD1, SYVN1, BLTP2, NSD1, NUP210, OSBP, ZC3H7B, POM121C, STRN4, ERF, POLE, ATXN1L, SPTBN1, EP300, TNRC18, RP11-958N24.1, KHNYN, RALGAPB, PBX2, GATAD2A
